Organism: Homo sapiens
Source: miEAA, miRPathDB GO Biological process mature

microRNAs (22):
- hsa-miR-127-3p
- hsa-miR-140-5p
- hsa-miR-145-5p
- hsa-miR-17-5p
- hsa-miR-200a-3p
- hsa-miR-203a-3p
- hsa-miR-206
- hsa-miR-214-3p
- hsa-miR-27a-5p
- hsa-miR-29b-3p
- hsa-miR-300
- hsa-miR-34a-3p
- hsa-miR-34a-5p
- hsa-miR-34c-5p
- hsa-miR-378a-3p
- hsa-miR-381-3p
- hsa-miR-424-5p
- hsa-miR-452-5p
- hsa-miR-4666a-3p
- hsa-miR-497-5p
- hsa-miR-892b
- hsa-miR-98-3p

microRNA set: negative regulation of osteoblast differentiation
